# BREA2

Organism: Homo sapiens
Source: miEAA, NPInter precursor

microRNAs (2):
- hsa-mir-320a
- hsa-mir-6807
